Organism: Rattus norvegicus
Source: Rat Genome Database, Mammalian Phenotype annotations

Genes whose perturbation gives this phenotype (2):
- Fmr1 (fragile X messenger ribonucleoprotein 1): PMID:36536454
- Nrxn1 (neurexin 1): PMID:25420124

Phenotype: abnormal habituation to a new environment
anomaly in the process in which there is a progressive decline of behavioral response probability with an exposure to a new environment
Identifier: MP:0011620
Parent terms: is a abnormal response to new environment; is a abnormal habituation
